# positive regulation of voltage-gated sodium channel activity

Organism: Bos taurus
Source: Gene Ontology annotations
Aspect: biological process
Evidence codes: ISS sequence or structural similarity

Any process that activates or increases the frequency, rate or extent of voltage-gated sodium channel activity.

Genes annotated directly (1):
- SCN1B (sodium voltage-gated channel beta subunit 1): involved in, ISS

Identifier: GO:1905152
Synonyms: positive regulation of voltage gated sodium channel activity; positive regulation of voltage-dependent sodium channel activity; positive regulation of voltage-gated sodium ion channel activity; positive regulation of voltage-sensitive sodium channel; up regulation of voltage gated sodium channel activity; up regulation of voltage-dependent sodium channel activity
Parent terms: is a regulation of voltage-gated sodium channel activity; is a positive regulation of sodium ion transmembrane transporter activity; is a positive regulation of cation channel activity
